fibrolamellar carcinoma
Xenopus laevis, Alliance of Genome Resources disease annotations

A hepatocellular carcinoma characterized microscopically by laminated fibrous layers interspersed between the tumour cells. The polygonal, deeply eosinophilic tumor cells arise in non-cirrhotic livers.

Identifier: DOID:5015
Synonyms: fibrolamellar hepatocellular carcinoma; fibrolamellar variant of hepatocellular carcinoma; hepatocellular carcinoma (fibrolamellar variant); oncocytic hepatocellular tumor
Parent terms: is a hepatocellular carcinoma
Evidence codes: IEA electronic annotation

Associated genes (7):
- ca12.L (carbonic anhydrase XII L homeolog): marker via orthology, IEA based on CA12 (Hsa)
- ctnnb1.L (catenin beta 1 L homeolog): implicated via orthology, IEA based on CTNNB1 (Hsa)
- ctnnb1.S (catenin beta 1 S homeolog): implicated via orthology, IEA based on CTNNB1 (Hsa)
- fgfr1.L (fibroblast growth factor receptor 1 L homeolog): marker via orthology, IEA based on FGFR1 (Hsa)
- fgfr1.S (fibroblast growth factor receptor 1 S homeolog): marker via orthology, IEA based on FGFR1 (Hsa)
- prkaca.L (protein kinase, cAMP-dependent, alpha catalytic subunit L homeolog): implicated via orthology, IEA based on PRKACA (Hsa)
- prkaca.S (protein kinase, cAMP-dependent, alpha catalytic subunit S homeolog): implicated via orthology, IEA based on PRKACA (Hsa)
